GO0007030 golgi organization
Homo sapiens, miEAA, miRWalk GO mature

microRNAs (68):
hsa-let-7a-5p, hsa-let-7b-5p, hsa-let-7c-5p, hsa-let-7e-5p, hsa-miR-1-3p, hsa-miR-106b-5p, hsa-miR-10a-5p, hsa-miR-10b-5p, hsa-miR-124-3p, hsa-miR-125a-3p, hsa-miR-125a-5p, hsa-miR-125b-5p, hsa-miR-1296-5p, hsa-miR-130b-3p, hsa-miR-137-3p, hsa-miR-142-3p, hsa-miR-148b-3p, hsa-miR-149-5p, hsa-miR-155-5p, hsa-miR-15a-5p, hsa-miR-16-5p, hsa-miR-17-3p, hsa-miR-17-5p, hsa-miR-183-5p, hsa-miR-185-5p,
hsa-miR-186-5p, hsa-miR-18a-3p, hsa-miR-192-5p, hsa-miR-193b-3p, hsa-miR-195-5p, hsa-miR-197-3p, hsa-miR-20a-5p, hsa-miR-21-5p, hsa-miR-215-5p, hsa-miR-216a-5p, hsa-miR-221-3p, hsa-miR-224-5p, hsa-miR-24-3p, hsa-miR-26b-5p, hsa-miR-29a-3p, hsa-miR-29b-3p, hsa-miR-29c-3p, hsa-miR-30a-5p, hsa-miR-320a-3p, hsa-miR-324-3p, hsa-miR-324-5p, hsa-miR-330-3p, hsa-miR-331-3p, hsa-miR-335-5p, hsa-miR-34a-5p,
hsa-miR-361-3p, hsa-miR-375-3p, hsa-miR-421, hsa-miR-423-5p, hsa-miR-455-3p, hsa-miR-484, hsa-miR-608, hsa-miR-615-3p, hsa-miR-7-5p, hsa-miR-744-5p, hsa-miR-769-5p, hsa-miR-877-3p, hsa-miR-877-5p, hsa-miR-9-5p, hsa-miR-92a-3p, hsa-miR-93-3p, hsa-miR-93-5p, hsa-miR-941
